GO term: neural plate pattern specification
Species: Danio rerio
Database: Gene Ontology annotations
Description: The developmental process that results in the creation of defined areas or spaces within the neural plate to which cells respond and eventually are instructed to differentiate.
Identifier: GO:0060896
Parent terms: is a pattern specification process
Child terms with annotated genes: neural plate regionalization (12)
Aspect: biological process
Evidence codes: IDA direct assay; IMP mutant phenotype

Genes annotated directly (3):
- axin1 (axin 1): involved in, IMP PMID:22957046
- smo (smoothened, frizzled class receptor): acts upstream of or within, IMP PMID:11566855
- wnt8a (wingless-type MMTV integration site family, member 8a): acts upstream of or within, IDA PMID:19580801

Further genes annotated to more specific terms (10):
bmp7b, bptf, gsc, rax, sbno1, sfpq, smad2, smarca1, tdgf1, wnt11f2
